Organism: Xenopus laevis
Source: Gene Ontology annotations
Aspect: molecular function
Evidence codes: IEA electronic annotation

Genes annotated directly (1):
- thg1l.L: enables, IEA

GO term: tRNA guanylyltransferase activity
Catalysis of the posttranscriptional addition of a guanyl residue to the 5' end of a tRNA molecule; observed for His tRNAs.
Identifier: GO:0008193
Parent terms: is a RNA guanylyltransferase activity; is a catalytic activity, acting on a tRNA
